# immunodeficiency 62

Organism: Caenorhabditis elegans
Source: Alliance of Genome Resources disease annotations
Evidence codes: IEA electronic annotation

A B cell deficiency characterized by onset late in the first decade of life of recurrent upper and lower respiratory infections, impaired antibody response to vaccination, low levels of circulating memory B cells, and almost undetectable antibodies that has material basis in homozygous or compound heterozygous mutation in the ARHGEF1 gene on chromosome 19q13.2.

Associated genes (1):
- rhgf-1 (Guanine nucleotide exchange factor): implicated via orthology, IEA based on ARHGEF1 (Hsa)

Identifier: DOID:0111991
Synonyms: ARHGEF1-RELATED CONDITION; IMD62
Parent terms: is a autosomal recessive disease; is a B cell deficiency
